GO term: electron transfer activity
Species: Mus musculus
Database: Gene Ontology annotations
Description: A molecular function representing the directed movement of electrons from one molecular entity to another, typically mediated by electron carriers or acceptors, resulting in the transfer of energy and/or the reduction-oxidation (redox) transformation of chemical species. This activity is fundamental to various biological processes, including cellular respiration and photosynthesis, as well as numerous enzymatic reactions involved in metabolic pathways.
Identifier: GO:0009055
Parent terms: is a molecular_function
Child terms with annotated genes: cytochrome-c oxidase activity (7); electron-transferring-flavoprotein dehydrogenase activity (3); quinol-cytochrome-c reductase activity (4); NADH dehydrogenase (ubiquinone) activity (18)
Aspect: molecular function
Evidence codes: IBA biological aspect of ancestor; IDA direct assay; IEA electronic annotation; IMP mutant phenotype; ISA sequence alignment; ISO sequence orthology; ISS sequence or structural similarity; NAS non-traceable author statement; TAS traceable author statement

Genes annotated directly (18):
- Acadsb (acyl-Coenzyme A dehydrogenase, short/branched chain): enables, ISO
- Aox3 (aldehyde oxidase 3): enables, IDA PMID:11562361
- Aox4 (aldehyde oxidase 4): enables, ISA PMID:11562361
- Cyba (cytochrome b-245, alpha polypeptide): enables, IEA; ISO
- Cybb (cytochrome b-245, beta polypeptide): contributes to, IEA; ISO
- Cycs (cytochrome c, somatic): enables, IEA; IBA
- Cyct (cytochrome c, testis): enables, IEA; IBA
- Dph3 (diphthamine biosynthesis 3): enables, ISO (part of protein histidyl modification to diphthamide; directly positively regulates 2-(3-amino-3-carboxypropyl)histidine synthase activity) PMID:24422557
- Etfa (electron transferring flavoprotein, alpha polypeptide): enables, TAS PMID:8617498; IEA; ISS; IBA; 1 more
- Etfb (electron transferring flavoprotein, beta polypeptide): enables, TAS PMID:8617498; IEA; ISS; IBA; 1 more
- Etfdh (electron transferring flavoprotein, dehydrogenase): enables, ISS; ISO; IEA
- Fdx1 (ferredoxin 1): enables, ISS; IBA; IEA; ISO
- Fdx2 (ferredoxin 2): enables, ISS; IBA; IEA; ISO
- Ndor1 (NADPH dependent diflavin oxidoreductase 1): enables, ISS; IEA; ISO
- Ndufs1 (NADH:ubiquinone oxidoreductase core subunit S1): enables, IMP PMID:27799543
- Nqo2 (N-ribosyldihydronicotinamide quinone reductase 2): enables, IEA; ISO
- Por (cytochrome p450 oxidoreductase): enables, ISO; IEA
- Steap4 (STEAP family member 4): enables, IEA; ISO

Genes annotated directly: enables, IEA (6):
- mt-Cytb (cytochrome b, mitochondrial)
- mt-Co3 (cytochrome c oxidase III, mitochondrial)
- Cyc1 (cytochrome c-1)
- Sdhb (succinate dehydrogenase complex, subunit B, iron sulfur (Ip))
- Ciapin1 (cytokine induced apoptosis inhibitor 1)
- Sdhc (succinate dehydrogenase complex, subunit C, integral membrane protein)

Complexes and other annotated entities (1):
- Mitochondrial respiratory chain complex III: enables, NAS PMID:28844695

Further genes annotated to more specific terms (27):
- Aifm1 (apoptosis-inducing factor, mitochondrion-associated 1)
- Aifm2 (apoptosis-inducing factor, mitochondrion-associated 2)
- Cox4i2 (cytochrome c oxidase subunit 4I2)
- Cox5a (cytochrome c oxidase subunit 5A)
- Cox7a1 (cytochrome c oxidase subunit 7A1)
- mt-Co1 (cytochrome c oxidase I, mitochondrial)
- mt-Co2 (cytochrome c oxidase II, mitochondrial)
- mt-Nd1 (NADH dehydrogenase 1, mitochondrial)
- mt-Nd2 (NADH dehydrogenase 2, mitochondrial)
- mt-Nd3 (NADH dehydrogenase 3, mitochondrial)
- mt-Nd4 (NADH dehydrogenase 4, mitochondrial)
- mt-Nd4l (NADH dehydrogenase 4L, mitochondrial)
- mt-Nd5 (NADH dehydrogenase 5, mitochondrial)
- mt-Nd6 (NADH dehydrogenase 6, mitochondrial)
- Ndufa10 (NADH:ubiquinone oxidoreductase subunit A10)
- Ndufa2 (NADH:ubiquinone oxidoreductase subunit A2)
- Ndufb7 (NADH:ubiquinone oxidoreductase subunit B7)
- Ndufs2 (NADH:ubiquinone oxidoreductase core subunit S2)
- Ndufs3 (NADH:ubiquinone oxidoreductase core subunit S3)
- Ndufs4 (NADH:ubiquinone oxidoreductase core subunit S4)
- Ndufs7 (NADH:ubiquinone oxidoreductase core subunit S7)
- Ndufs8 (NADH:ubiquinone oxidoreductase core subunit S8)
- Ndufv1 (NADH:ubiquinone oxidoreductase core subunit V1)
- Ndufv2 (NADH:ubiquinone oxidoreductase core subunit V2)
- Surf1 (surfeit gene 1)
- Uqcrfs1 (ubiquinol-cytochrome c reductase, Rieske iron-sulfur polypeptide 1)
- Uqcrh (ubiquinol-cytochrome c reductase hinge protein)
